Organism: Homo sapiens
Source: Enrichr library Tabula Sapiens
Set type: marker genes of a cell type
Resource: https://tabula-sapiens-portal.ds.czbiohub.org/

Genes (100):
- RPS25 (ribosomal protein S25)
- RPS8 (ribosomal protein S8)
- MT-ND1 (mitochondrially encoded NADH dehydrogenase 1)
- IGFBP7 (insulin like growth factor binding protein 7)
- RPL19 (ribosomal protein L19)
- RPS21 (ribosomal protein S21)
- RPS3 (ribosomal protein S3)
- MT-ND3 (mitochondrially encoded NADH dehydrogenase 3)
- ADAMTS1 (ADAM metallopeptidase with thrombospondin type 1 motif 1)
- IFITM3 (interferon induced transmembrane protein 3)
- RHOB (ras homolog family member B)
- PTMA (prothymosin alpha)
- YBX3 (Y-box binding protein 3)
- H3-3B (H3.3 histone B)
- RPL15 (ribosomal protein L15)
- TPT1 (tumor protein, translationally-controlled 1)
- RPS2 (ribosomal protein S2)
- FTH1 (ferritin heavy chain 1)
- MT-CO2 (mitochondrially encoded cytochrome c oxidase II)
- MT-ND4 (mitochondrially encoded NADH dehydrogenase 4)
- RPS9 (ribosomal protein S9)
- EIF1 (eukaryotic translation initiation factor 1)
- RPLP0 (ribosomal protein lateral stalk subunit P0)
- RPL35 (ribosomal protein L35)
- CALD1 (caldesmon 1)
- RPS3A (ribosomal protein S3A)
- FAU (FAU ubiquitin like and ribosomal protein S30 fusion)
- MT-ND2 (mitochondrially encoded NADH dehydrogenase 2)
- MT2A (metallothionein 2A)
- B2M (beta-2-microglobulin)
- MT-CO1 (mitochondrially encoded cytochrome c oxidase I)
- VIM (vimentin)
- RPS29 (ribosomal protein S29)
- RPS7 (ribosomal protein S7)
- RPL29 (ribosomal protein L29)
- SOD2 (superoxide dismutase 2)
- RPS27 (ribosomal protein S27)
- RPL3 (ribosomal protein L3)
- GAPDH (glyceraldehyde-3-phosphate dehydrogenase)
- TPM2 (tropomyosin 2)
- TAGLN (transgelin)
- RPL12 (ribosomal protein L12)
- RPL6 (ribosomal protein L6)
- RPS4X (ribosomal protein S4 X-linked)
- RPL37A (ribosomal protein L37a)
- MT-CYB (mitochondrially encoded cytochrome b)
- RPL23A (ribosomal protein L23a)
- RPS13 (ribosomal protein S13)
- MT1X (metallothionein 1X)
- RPL28 (ribosomal protein L28)
- RPL38 (ribosomal protein L38)
- PDK4 (pyruvate dehydrogenase kinase 4)
- RPL35A (ribosomal protein L35a)
- RPL10A (ribosomal protein L10a)
- RPS23 (ribosomal protein S23)
- RPS6 (ribosomal protein S6)
- RPL32 (ribosomal protein L32)
- RPL9 (ribosomal protein L9)
- RACK1 (receptor for activated C kinase 1)
- MGP (matrix Gla protein)
- RPL39 (ribosomal protein L39)
- EEF1A1 (eukaryotic translation elongation factor 1 alpha 1)
- IL6 (interleukin 6)
- RPL30 (ribosomal protein L30)
- FTL (ferritin light chain)
- RPLP2 (ribosomal protein lateral stalk subunit P2)
- RPS27A (ribosomal protein S27a)
- RPL11 (ribosomal protein L11)
- MT-CO3 (mitochondrially encoded cytochrome c oxidase III)
- RPS18 (ribosomal protein S18)
- RPS15A (ribosomal protein S15a)
- RPL36 (ribosomal protein L36)
- MT-ATP6 (mitochondrially encoded ATP synthase 6)
- RPLP1 (ribosomal protein lateral stalk subunit P1)
- RPS5 (ribosomal protein S5)
- RPL13A (ribosomal protein L13a)
- MYL6 (myosin light chain 6)
- RPL7A (ribosomal protein L7a)
- RPS24 (ribosomal protein S24)
- RPL18A (ribosomal protein L18a)
- RPS16 (ribosomal protein S16)
- RPL8 (ribosomal protein L8)
- RPL21 (ribosomal protein L21)
- CEBPD (CCAAT enhancer binding protein delta)
- RPL18 (ribosomal protein L18)
- RPL26 (ribosomal protein L26)
- RPL37 (ribosomal protein L37)
- RPS28 (ribosomal protein S28)
- RPL14 (ribosomal protein L14)
- RPL41 (ribosomal protein L41)
- RPL34 (ribosomal protein L34)
- HSP90AB1 (heat shock protein 90 alpha family class B member 1)
- RPS19 (ribosomal protein S19)
- NACA (nascent polypeptide associated complex subunit alpha)
- PNRC1 (proline rich nuclear receptor coactivator 1)
- RPS15 (ribosomal protein S15)
- C11orf96 (chromosome 11 open reading frame 96)
- RPL5 (ribosomal protein L5)
- MT1A (metallothionein 1A)
- RPS14 (ribosomal protein S14)

Gene set: Skin-muscle Cell
